Organism: Bos taurus
Source: Gene Ontology annotations
Aspect: cellular component
Evidence codes: IBA biological aspect of ancestor; IEA electronic annotation; ISS sequence or structural similarity

Genes annotated directly (15):
- DBNL (drebrin like): colocalizes with, IBA
- COBL (cordon-bleu WH2 repeat protein): colocalizes with, IBA; IEA
- MYO9B (myosin IXB): is active in, IBA | located in, IEA
- CORO1B (coronin 1B): is active in, IBA | located in, IEA
- EZR (ezrin): located in, ISS
- TFPT (TCF3 fusion partner): colocalizes with, ISS
- ACTA2: located in, ISS
- DMTN: located in, ISS; IEA
- CORO1A (coronin 1A): is active in, IBA | located in, IEA
- COTL1 (coactosin like F-actin binding protein 1): colocalizes with, IBA
- AIF1 (allograft inflammatory factor 1): colocalizes with, ISS; IBA
- ACTA1: is active in, IBA | located in, ISS; IEA
- ACTG1: located in, IEA | is active in, IBA
- TMOD1 (tropomodulin 1): located in, ISS; IEA
- BLOC1S6 (biogenesis of lysosomal organelles complex 1 subunit 6): is active in, IEA

Genes annotated directly: located in, IEA (15):
- AMOT (angiomotin)
- APC2 (APC regulator of WNT signaling pathway 2)
- AVIL (advillin)
- FMN1 (formin 1)
- FYN (FYN proto-oncogene, Src family tyrosine kinase)
- GDPD2 (glycerophosphodiester phosphodiesterase domain containing 2)
- GJB6 (gap junction protein beta 6)
- LIMA1
- LUZP1 (leucine zipper protein 1)
- MARK2 (microtubule affinity regulating kinase 2)
- MISP (mitotic spindle positioning)
- SHROOM4 (shroom family member 4)
- SRC (SRC proto-oncogene, non-receptor tyrosine kinase)
- VPS11 (VPS11 core subunit of CORVET and HOPS complexes)
- WAS

Genes annotated directly: is active in, IBA (18):
- TPM3 (tropomyosin 3)
- ACTBL2
- TWF1
- ACTL8
- CORO2B (coronin 2B)
- DIAPH1 (diaphanous related formin 1)
- DIAPH2 (diaphanous related formin 2)
- DIAPH3 (diaphanous related formin 3)
- CORO2A (coronin 2A)
- CORO7 (coronin 7)
- ACTB
- ACTC1
- TPM1 (tropomyosin 1)
- TPM2 (tropomyosin 2)
- AFAP1
- PLS3 (plastin 3)
- PLS1 (plastin 1)
- FHDC1 (FH2 domain containing 1)

Genes annotated directly: colocalizes with, IEA (6):
DNAJA3 GAS2L2 ANXA1 HCK RAC1 MYO5A

Further genes annotated to more specific terms (14):
- A0A3Q1LTD7
- KPTN
- LDB3 (LIM domain binding 3)
- MYO18B (myosin XVIIIB)
- MYO1A (myosin IA)
- MYO3A (myosin IIIA)
- MYO6 (myosin VI)
- NCKAP1 (NCK associated protein 1)
- PDLIM1 (PDZ and LIM domain 1)
- PDLIM2 (PDZ and LIM domain 2)
- PDLIM3 (PDZ and LIM domain 3)
- PDLIM4 (PDZ and LIM domain 4)
- PDLIM7 (PDZ and LIM domain 7)
- SPECC1L (sperm antigen with calponin homology and coiled-coil domains 1 like)

GO term: actin filament
A filamentous structure formed of a two-stranded helical polymer of the protein actin and associated proteins. Actin filaments are a major component of the contractile apparatus of skeletal muscle and the microfilaments of the cytoskeleton of eukaryotic cells. The filaments, comprising polymerized globular actin molecules, appear as flexible structures with a diameter of 5-9 nm. They are organized into a variety of linear bundles, two-dimensional networks, and three dimensional gels. In the cytoskeleton they are most highly concentrated in the cortex of the cell just beneath the plasma membrane.
Identifier: GO:0005884
Synonyms: microfilament
Parent terms: is a polymeric cytoskeletal fiber; part of actin cytoskeleton
Child terms with annotated genes: filamentous actin (17)
